# TRICHLORMETHIAZIDE

Organism: Homo sapiens
Source: Probes & Drugs

Targets (15):
- CA1 (carbonic anhydrase 1): inhibitor; biochemical pActivity 6.46
- CA9 (carbonic anhydrase 9): biochemical pActivity 7.06
- CA6 (carbonic anhydrase 6): biochemical pActivity 5.61
- SLC12A1 (solute carrier family 12 member 1): blocker
- AMPC: biochemical pActivity 4.8
- CA7 (carbonic anhydrase 7): biochemical pActivity 8.1
- CA5A (carbonic anhydrase 5A): biochemical pActivity 6.12
- CA4 (carbonic anhydrase 4): inhibitor; biochemical pActivity 6.35
- CA2 (carbonic anhydrase 2): inhibitor; biochemical pActivity 5.77
- ATP1A1 (ATPase Na+/K+ transporting subunit alpha 1): inhibitor
- CA12 (carbonic anhydrase 12): biochemical pActivity 6.51
- CA5B (carbonic anhydrase 5B): biochemical pActivity 6.87
- CA13 (carbonic anhydrase 13): biochemical pActivity 6.19
- CA14 (carbonic anhydrase 14): biochemical pActivity 5.46
- SLC12A3 (solute carrier family 12 member 3): inhibitor; drug target
